Organism: Homo sapiens
Source: Harmonizome dataset TISSUES Text-mining Tissue Protein Expression Evidence Scores
Set type: tissue
Association: protein-tissue associations from automated text-mining of biomedical literature
Measurement: association by text-mining

Genes (1508):
GDF9, GNRH1, BMP15, KCNJ3, CHRNA4, CDK1, ZP3, ZP2, AMH, CBARP, ZP4, KCNJ2, KCNJ5, KCNA1, ZP1, CPEB1, CCNB1, CFTR, SGK1, KCNE1, ZAR1, GRIN2A, NEDD4L, KCNJ1, KCNA2,
SLC3A1, KCNQ1, GTF3A, CCNB2, SLC22A6, NPM2, KCNA5, AMFR, KCNA4, FIGLA, NLRP5, FSHR, WNK4, FBXO43, SLC28A1, NOBOX, KCNJ4, GRIN2B, IGF1, SGK3, KCNJ11, KCNC1, SLCO1B1, SCN4A, SLC2A1,
ABCC8, DAZL, DNMT3L, GPR3, H1-8, SCNN1G, P2RX2, POU5F1B, PLCZ1, ALB, WEE2, GRIN2C, INS, KCNQ2, ACR, POU5F1, SLC22A8, HTR3A, SLC4A4, CSNK2B, AQP1, GRIA1, SLC28A2, KCNJ12, WNK3,
COIL, RHCG, H3-3B, H3-3A, AQP2, H3-7, GJA1, CALM2, CALM1, CALM3, KCNH2, HAS2, GRIN2D, GJA3, KCNAB1, SLC6A1, AQP3, SMC1B, IFI30, ESPL1, IGF2R, PLK1, DNMT3A, KCNB1, DNAH8,
TUBA1A, KCNMA1, GJA8, NANOG, SLC1A5, TSPO, SLBP, CDC20, MGAM, SLC26A2, FMN2, PDE3A, OVGP1, CPSF3, DNMT1, TNFAIP6, P2RX4, SLC34A2, PARN, STAU1, SLCO1B3, PADI6, KCNJ16, RPS6, TENT2,
SRSF2, CHRNA1, SYCP3, LSM14A, TAP1, SCNN1A, BMP6, WEE1, P2RX1, KITLG, KCNQ3, H4C3, H4C2, H4C1, H4C6, H4C5, H4C4, H4C12, H4C11, H4C9, H4C8, H4C15, H4C14, H4C13, H4C16,
KCNK18, SLC1A6, SLC10A1, LHCGR, SLCO1C1, MIP, SLC1A3, RNASEH2A, SLC3A2, SCN3A, BUB1, SCN8A, SLC26A9, SLC29A1, SLC6A19, KCNK9, ACTG1, ASIC2, CDC25B, SP6, SLC26A6, SLC13A3, KCNJ10, AREG, GJB1,
SLCO4A1, STX1A, RIC3, RPL10AP3, AURKC, FXYD1, MSH6, SLC34A1, TLK2, CDC25C, P2RX3, ACTB, HCN2, COLEC12, AURKB, SLC29A2, WNK1, DNMT3B, INHA, SLC13A2, SLC2A9, CSN1S1, DDX4, KCNE3, FBLL1,
SOHLH2, DICER1, KCNE2, SGO2, HSPA1B, NEDD4, SNRPN, SLC4A1, HSPA4, FST, NXF1, SUCLG2, SCN5A, CPSF1, BAX, RPL10A, FBXO5, SCNN1B, SLC4A2, CYP51A1, SLCO2B1, GPR12, CLCNKB, SCN2A, ADCY2,
SLC22A1, KCNJ9, HSD3B1, TRHR, AQP4, PABPC1, RPL5, SLC5A1, SLC1A2, SLC36A1, YBX2, KCNQ4, GJB2, G6PD, FOXL2, NUMA1, PKMYT1, CLCNKA, SLC2A5, ZAR1L, HCN1, KCNB2, EREG, EIF4E, CD9,
PCNT, H2AC20, H2AC18, H2AC19, ESR1, KCNA6, SPIN1, UBE2S, EIF4E1B, SLC2A2, DNTT, TRPV1, ITPR3, PRSS8, PIWIL1, OOSP1, PRL, NAV1, SLC12A7, SCN1B, ASIC1, BMPR1B, BMPR2, ITPR1, CNTLN,
HSF1, PLK2, CLNS1A, BSND, CDK2, STAG3, AURKA, AQP5, SOX2, RNASE1, SLC7A5, SOHLH1, STAR, INCENP, BUB3, TRPV5, TFAM, SLC22A11, MCM8, AQP6, SRC, KCNC4, ESR2, PAPOLA, SLC7A6,
CLCN1, DPPA3, SYCP2, RPL15, SLC4A8, CYP19A1, NLRX1, SLC20A2, CLCA4, LEP, HOOK1, MACROH2A1, WDR20, PGR, UPF2, AQP8, H2AC17, H2AB1, H2AB2, SYCP1, BUB1B, CLCN5, H2AC11, IZUMO1, AQP7,
CASP3, SLC15A1, SMC3, H2AZ2, GNAQ, CLCA2, FURIN, PANX1, OPRM1, SLC22A9, NUCLEOLIN, RGS4, PTGS2, EEF1A1, H2AC14, H2AC7, STRA8, H2AC12, KIF11, GJA4, H2AJ, SLC26A3, MACROH2A2, ZHX2, KCNV1,
XPO1, IGF2, KCNK13, NHERF2, KHDC1, BTNL2, GTF3C1, H2AC8, H2AC4, H2AZ1, DDI2, HCN4, ITGA2, CBS, NR6A1, HTR2C, P2RY2, FXYD3, HSPA1A, AKT1, SLC22A12, EEF1A1P6, FZR1, SPO11, FRY,
BCL2L10, KCNJ14, HRAS, DDX19B, FMR1, RAD51, XPO5, PEG3, TGFB1, SLC12A3, TF, KCNH5, DMRT1, PGRMC1, SLC36A2, JMY, SYCP2L, LHX8, GYG1, SLC12A1, SLC12A6, NANOS1, SLC46A1, ATIC, RHBG,
ADAM2, PRKAR2A, GRM1, KCNQ5, KCNE4, TDRD1, CNGB3, EIF4G1, CA2, PZP, CLCA1, CDK7, AMHR2, CTSD, TRPV6, TSPAN16, NLRP9, ISM2, BMP4, HDAC1, SLC1A1, GREM1, TRPV3, KCNC3, CNGA3,
SLC26A4, TAF4B, ZNF473, SPDYE1, SPIRE2, KCNK3, SRY, PFKP, LEO1, LSM14B, GSTA1, PUM2, CBX1, PAIP1, PTTG1, SLC22A2, HORMAD1, MAPK3, IP6K1, KCNA10, FXYD7, GRK3, RHAG, INHBB, GAPDH,
PATL2, CLPSL1, GSTA3, GSTA4, SLC6A11, AQP10, GRIK1, ALPG, EMB, MAD2L1P1, TACR2, SLC26A7, ALPP, PLA2G6, UBE2K, LYNX1, PTPA, ADRB2, DAZ1, ALPL, LDLR, HAT1, GSTA2, SPAG9, PKD2L1,
SLC6A18, NLRP14, ADAMTS1, FOXO3, PCNA, DAZ2, CDC25A, KCNJ8, CSNK2A1, ASTL, SLC7A7, SLC2A8, SEC22A, CPSF2, SLC5A4, P2RX7, OOEP, DDX6, SLC17A3, SLC51B, SYMPK, NANOS3, RFPL4A, SGO1, KCNC2,
CDX2, SPAM1, KCNK10, ERMP1, SOD2, INSR, MAD2L1, FYN, SLC2A6, TET3, PRM2, CNGA4, NEK2, CD46, DPPA2, IP6K2, PKD2, ANO1, GRIA4, SLC11A2, PLAT, SLC51A, SLC6A4, KCNAB2, H2BC26,
H2BC18, H2BC9, H2BC5, GJC1, OSCP1, NASP, SLC7A4, NEDD1, PGF, H2BC1, MAPK1, NPM3, PIWIL2, AMER1, SLC16A10, HSPA8, GRIP2, MAU2, SLC22A7, DDX47, MLH1, FMN1, GUSB, FGF1, RBM10,
MNX1, CCNA1, GH1, SLC7A8, H2BC7, H2BC4, SLC14A2, PLK4, AR, IGF1R, SLC10A5, RIPK4, SLC38A2, SLC29A3, NUP153, SLC26A1, KCNH1, GPI, ATP11A, SMAD2, H3C13, H3C14, H3C15, ELAVL2, NDC80,
DYRK1A, HK1, AQP9, CLCN6, PRM1, UBB, HSP90AA1, SHB, TBP, HSD17B6, DCTN1, SLC14A1, FGF2, RDH5, SEM1, SMR3B, TXNDC9, SLC22A20P, NHERF1, UBTF, TP53, ATP1A4, TOP1, TRIP13, BNC1,
BTC, SLC16A3, AKAP8, HORMAD2, ACHE, HNRNPDL, CDC6, RPS27A, ATP1A2, KCNK5, RO60, XPOT, GRIN1, SMARCA5, RGS7, TRIM28, RSPO1, SLC41A2, SLC41A1, PRKCI, SMARCA4, GRB2, SLC16A7, NANOS2, KCNK2,
SUV39H1, FOXJ2, KCNMB3, PLG, ASIC3, MARK2, DLK1, HOXD1, GHR, MBD3L2, RPL13A, AKAP1, HNRNPC, SPATA16, WBP2NL, SLC23A1, SMC1A, ZDHHC3, AGO2, TYRO3, KDM1B, RAD21, IGFBP3, CDC42, CLCN3,
FXR1, NLRP7, CTSB, PTPN3, SLC13A4, SLC5A8, NSF, TBPL2, CPEB3, DROSHA, YIPF4, CACNA1H, NDFIP2, SLC8A1, CAT, FSHB, RHO, NLRP8, CPEB2, DDX50, NPPC, GPR149, NGDN, CDH1, CRYGD,
TCF3, BDNF, H1-0, TRH, FCRLB, TDRD5, KLF4, SLC1A7, BCL2L1, SCN10A, PLAGL1, GNRHR, MCAT, NLRP2, CDC27, PRKN, H2AX, GRM5, CACNA1B, ZFP57, FGFR2, CLTRN, CHRM2, SLC16A4, NBPF3,
MLH3, SHPK, KCNK4, HDAC2, SLC6A20, CAMK2G, ATP1A1, NOTCH1, PALM2AKAP2, DIO1, ISM1, AKAP13, TPT1, CENPE, GRIN3A, SLC2A3, TES, SLC30A5, LINS1, PRKD3, SLC10A2, SLC2A12, DSTN, PRSS37, ADAMTS10,
DPY19L2, DSE, ARPP19, CNIH1, GJD2, UBC, MBD6, SPDL1, BCHE, SLC7A11, TRPV4, LYZ, RBMX2, SLC13A1, F2R, AHR, TRIM61, ARPC3, CNGB1, BIVM, ELAVL4, MAP2, JAK2, SLC28A3, CAB39,
UBE2A, SLCO1A2, MLKL, TUBD1, DNAJC5, SLC7A10, PRDX6, IZUMO1R, GJD3, GLB1, DPPA4, SCNN1D, FGF4, PTPN11, VRK1, LEPR, CANX, EGFR, PSMB1, SNAP29, CTSL, NMD3, SOX9, MAPK14, PAQR7,
NGF, SLC30A1, PRP4K, CDK4, VPS72, AQP12A, SNRPC, NPM1, ZNF76, SHBG, SRSF3, TLK1, AVEN, ACVR2A, POLI, ACP3, RYR1, NMBR, VLDLR, TRPM8, USP2, TAF6, NR3C1, HSP90AB1, KSR1,
TRIM37, SLC4A7, PIWIL4, DNAL4, RNASE6, LMNA, MBTD1, POLG, SLC17A1, CALR, EXOSC8, MINK1, SLC16A1, STOM, FN1, CELF1, IRF6, MTOR, FUT3, CBX5, MEI1, SLC15A4, PCSK6, ACVR1B, MELK,
SPIRE1, ENTPD2, STIM1, YWHAH, STK4, PTEN, MIF4GD, ZNF112, PDE4A, KDM5B, SLC7A2, LDLRAP1, TGFB2, DYNLL1, GRIA3, SLC6A14, YY1, ACOT7, GSPT1, H1-5, NME2, ATM, PTPRD, PRND, AFMID,
SLC39A14, MBP, PKD1, CCND2, PTGER2, PTPN12, LDHA, CYP11A1, HLA-G, CYP17A1, ENSA, RGS8, SLC19A1, MAP4K5, ATP5F1A, CACNA2D2, MRPL51, RBBP4, LRP5, BEGAIN, PRDX2, PAPPA, SLC4A10, GRIA2, NPPA,
POLG2, TACC3, DPP6, VCAN, SNURF, H1-1, CACNA1A, ORC6, SLC5A2, CHRM1, ANK1, KLHL8, IGFBP1, NOS3, PYCR3, CABCOCO1, UCHL3, WNK2, ABCB1, KIF20A, ELAVL1, MMGT1, CPEB4, SLC6A9, GRB10,
ECI1, CCNA2, SERPINB1, CCNO, SETDB1, RGS3, ASF1A, BICD1, POLR2A, DMPK, MAPK1IP1L, PISD, WHAMM, SLC39A13, MAP4, RB1, TAC1, GPER1, HOXC9, CTCF, KIF4A, CNR1, ZNF33B, FXYD2, DMAP1,
CFC1, MRPS2, DPP10, PPIA, GRPR, CNGA2, CIRBP, DIO3, STOML1, NUP98, IGFBP2, RAP2A, SLC34A3, SLC5A12, KIF2C, CKS2, PIKFYVE, BIRC5, CSTF3, KCNK12, CDKN1B, RGS16, TTBK2, NOG, CSN3,
POLRMT, ARRB2, CFI, ATRX, IFNB1, SLC29A4, SLC10A6, PPP3R2, JAG2, NCDN, EXD2, FOXP2, PRPF8, RBSN, FASLG, NTF4, PGK1, CABLES1, SNRNP200, CNGA1, ACRV1, MAPT, PABPN1L, GABBR1, KCNH3,
MRS2, CENPB, CHEK1, VIP, GPR45, CHRFAM7A, MECP2, CATSPER1, MAD2L2, FXYD4, HTR3B, GRIN3B, APOB, BMP7, PIK3CG, KHDRBS2, PAQR8, SUGP1, SLC5A3, GJA5, FGFR1, GPX1, ADCY10, TRPA1, RPS7,
ALAD, FUT4, MAD2L1BP, RASA1, GNA15, ANXA5, CYP26B1, CDV3, ALDOA, PKN2, GRP, CASP2, CLUH, RACK1, RPS6KB1, SI, VWC2, VCL, CTSS, PFN1, GNA11, TAF5, CD79A, SEH1L, PCBP1,
NTS, SLCO2A1, PDC, AVPR1A, SCN1A, SLC2A13, BCL2L11, POC1A, PFN4, SULT2A1, PRDX1, PRDM14, SLC7A1, ST8SIA2, SLC30A9, SLC7A14, SIRT1, WNT11, ADAM18, SLC6A15, PKM, MAST4, ADAR, AQP11, SNAPIN,
DDT, PATE4, RPS6KA2, RXFP2, CFL1, RAN, S100A10, PTBP1, SHROOM4, NMB, EIF4ENIF1, SLC2A7, SLC36A4, PTCH1, DNAJA2, SLC39A12, LHFPL5, ITGB5, TAF5L, SLC16A5, PRMT5, ADO, GPRC6A, DCP1A, SNAP23,
SHC1, ZDHHC17, DCTN4, NPS, SLC30A6, THOC7, EIF4A1, HMGN2, SCAMP4, FGD3, SYCE2, PTH, ADCYAP1, GUCY2C, ZFY, PLEK, MCHR1, BLOC1S2, GNPDA1, ZPBP, DAZAP1, OVCH2, NIPA2, SDAD1, NPR1,
PAIP2, PANX2, NPB, GRB14, BMPR1A, FLVCR2, H2AC13, H2AC15, FAM110C, BABAM2, SLC4A5, HDLBP, H3C7, H3C8, H3C4, H3C12, H3C11, IER2, ATP12A, H3C2, NRF1, SMAD1, FXYD6, KISS1R, ATP4A,
SMAD6, RPS8, INA, SMAD4, SNRPB2, SUV39H2, KLHDC8B, NR5A1, CTRL, CNNM1, KLK11, SLC6A12, PRKAB1, CASR, PRLH, CLTA, AGO3, KMT2A, RAB8B, CDCA5, UBE3A, KLHL12, PLA2G1B, DPPA5, TRIM49,
P4HB, RBBP7, OGT, RPS6KA1, PUM1, RPS15, FCGRT, SLC8A2, ASIC5, HNRNPK, DSPP, MCM9, CNNM3, DYNLT3, MAFG, PTTG3P, ZFAND3, KCNN4, MYC, ZNF331, TUBB, PFN2, GPR83, YWHAZ, SLC10A7,
TRPC6, SIAH2, ZFP91, SLC16A6, SLC26A8, TLE6, PLCB1, TDRD9, H2AC16, SLC22A10, HSF2, TNF, SLC6A7, SLC19A2, DUSP6, RNASEH1, PHAX, FAM8A1, CA4, WNT8B, SOX3, PGRMC2, TMPRSS4, KCNIP4, PNPT1,
SKA3, POMC, KLHL7, VAPA, AGMO, VEZF1, RERE, NME1-NME2, OXTR, H3C6, CYP1A1, DECR1, GOPC, SRP19, RPLP0, SNHG29, ABL2, BTG4, SPAG11A, PPP2R2D, FTL, SNORA29, GPX4, DDX24, ZNF143,
CASP8, AKR1B1, TOB2, MCM7, SLC9A4, ERVW-1, TTC34, SYT1, PFKM, FTH1, LIG1, PDE4D, TEX12, SLC39A8, IL1B, EDN2, TOP2B, ZDHHC13, H3C3, LECT2, ANPEP, H3C10, ABCC4, OTUB1, SMPD1,
SPATC1, CLNK, GHRH, MAEL, FANK1, PATE2, GEN1, POLR2I, DMC1, TGFBR1, PORCN, PPP2CA, AVP, VAMP1, JAG1, PTGES, KDM5D, SLC6A8, H3C1, NOP58, FGF9, DNM2, SLC2A14, EHMT2, STX3,
BRCA1, CCT5, CEP41, NUP54, MBD4, NDC1, OR3A1, CDH2, PDE3B, MDH1, ERG, KISS1, PTGDS, SLC11A1, VPS41, MSH5, GPR6, ATP6V1C2, GRB7, ANLN, RECQL5, YARS1, RGS9, SLC16A2, MMUT,
PRMT1, KHSRP, ZGLP1, MAPK6, SPAG11B, ERP29, PTGFR, REN, DKKL1, NOTCH2NLA, ILF3, RDH13, SHISA9, SEBOX, FETUB, TRPM7, CCT6B, SOAT1, NOTCH2, CDK5, NPFFR2, ABHD4, BOK, DGCR8, ESYT2,
EEF2K, CDC14A, ALG10B, PIP4K2A, RNASE2, HDAC9, NOP56, TH, SMAD5, SVIP, CYB561, PDPK1, EEF2, PRDM9, EDNRA, AGTR2, ACE, LDHB, COPS3, CCNH, GSK3B, CR1, SYNC, UBA52, CACNA1G,
CYCS, TERT, RGS2, LDHC, ATP5PO, ADAM15, BTBD1, PI3, RGS1, ZNF415, ACVR2B, GATA4, GPX3, VSX1, TPM3, PPP2R3B, EIF4E2, ATP6V0A1, MBD3L1, BSG, LGMN, MAGEB4, DGKD, SLC6A6, ARID2,
TARP, TPX2, BTG3, LUZP6, INPP5A, HOXA4, SLC4A9, GPX5, KERA, CHM, ANAPC2, HTRA1, ANXA7, MOV10L1, NRIP1, APOC1, FOS, MED18, NCLN, NNAT, ANG, BRS3, HBG2, SMARCA1, BTBD2,
MDH2, ADA, IRS1, CD44, NFIB, RAD51C, KCNK6, BBOX1, TCF4, TCOF1, EIF4EBP1, CCDC27, POLR2F, PPP1CA, WBP2, ADCY3, PYCARD, INHBA, MYH2, PLAU, GRM2, GJB3, SLC9A3, STX8, PTGES2,
GNB5, TPTE2, CGN, C1GALT1, GGA3, PCBP2, ACE2, SPINT2, PRDM1, PCYT1A, TRIM21, HLA-C, RAB8A, CENPV, XYLT2, ADCYAP1R1, MDK, OPRK1, DDX20, ADAD1, CREM, RPL21, HYOU1, SSTR4, IMPA1,
MPG, WNT7B, PICK1, CUBN, SSTR3, PRB3, ERBB2, SLC35A2, EMX2, MT2A, LCAT, SCP2, THOP1, AGAP2, FADS2, ENPP2, HMBS, CES1, BCAN, SSTR5, ITGAV, TREH, TOP3A, C1R, MEIG1,
PKNOX2, HPGD, GPANK1, DPT, C1QBP, C1S, ZFP42, PBX2, MCM2, UTF1, IVNS1ABP, GLUL, SSTR1, XDH, FHL1, GMNN, HPX, CBLIF, LATS1, SSTR2, IHH, AKT3, ASRGL1, IGFBP4, CCNE1,
CYBB, FCGR2A, CYP3A4, ARSA, AMD1, PBX1, CD81, PPIG

Set: oocyte
The immature reproductive cell prior to fertilization; it is derived from an oogonium, and is called a primary oocyte prior to completion of the first maturation division, and a secondary oocyte between the first and second maturation division. (BRENDA Tissue and Enzyme Source Ontology, BTO_0000964)
